Signature: Colon_SeidenLong06_24genes
Species: Homo sapiens
Database: GeneSigDB
Description: Table 1. Genes whose expression is altered in vitro and in vivo following activation of HGF/Met signaling
Tissue: Colon
Study organism: Human
Platform: affy_U133A
Source paper: PMID 16158056, Table11

Genes (20):
- PRPS2 (phosphoribosyl pyrophosphate synthetase 2)
- RNASE4 (ribonuclease A family member 4)
- ABCC4 (ATP binding cassette subfamily C member 4 (PEL blood group))
- HAT1 (histone acetyltransferase 1)
- CCNH (cyclin H)
- ITGAV (integrin subunit alpha V)
- TM9SF3 (transmembrane 9 superfamily member 3)
- CCZ1B (CCZ1B vacuolar protein trafficking and biogenesis associated)
- CCT8 (chaperonin containing TCP1 subunit 8)
- CSE1L (chromosome segregation 1 like)
- SEPTIN2 (septin 2)
- CAP1 (cyclase associated actin cytoskeleton regulatory protein 1)
- KIF2A (kinesin family member 2A)
- IFITM1 (interferon induced transmembrane protein 1)
- SFPQ (splicing factor proline and glutamine rich)
- CNOT8 (CCR4-NOT transcription complex subunit 8)
- API5 (apoptosis inhibitor 5)
- CAPRIN1 (cell cycle associated protein 1)
- CLCN3 (Cl-/H+ antiporter 3)
- RAB11A (RAB11A, member RAS oncogene family)
